coronary artery morphogenesis
Homo sapiens, Gene Ontology annotations

The process in which the anatomical structures of coronary arteries are generated and organized. Coronary arteries are blood vessels that transport blood to the heart muscle.

Identifier: GO:0060982
Parent terms: is a artery morphogenesis; is a coronary vasculature morphogenesis
Aspect: biological process
Evidence codes: IEA electronic annotation; ISS sequence or structural similarity

Genes annotated directly (6):
- TGFBR1 (transforming growth factor beta receptor 1): involved in, ISS (occurs in arterial system smooth muscle); IEA
- TBX1 (T-box transcription factor 1): involved in, ISS
- LRP2 (LDL receptor related protein 2): involved in, ISS; IEA
- VEGFA (vascular endothelial growth factor A): involved in, ISS
- NRP1 (neuropilin 1): involved in, IEA
- NOTCH1 (notch receptor 1): involved in, ISS; IEA
